Organism: Danio rerio
Source: Gene Ontology annotations
Aspect: biological process
Evidence codes: IDA direct assay; IEA electronic annotation; IMP mutant phenotype

Genes annotated directly (3):
- si:rp71-17i16.5 (si:rp71-17i16.5): involved in, IEA
- pik3cg (phosphatidylinositol-4,5-bisphosphate 3-kinase, catalytic subunit gamma): involved in, IEA
- robo4 (roundabout, axon guidance receptor, homolog 4 (Drosophila)): acts upstream of or within, IDA PMID:16481322; IMP PMID:16481322

GO term: positive regulation of Rac protein signal transduction
Any process that activates or increases the frequency, rate or extent of Rac protein signal transduction.
Identifier: GO:0035022
Synonyms: up regulation of Rac protein signal transduction; up-regulation of Rac protein signal transduction; upregulation of Rac protein signal transduction
Parent terms: is a regulation of Rac protein signal transduction; is a positive regulation of small GTPase mediated signal transduction
Regulates: positively regulates Rac protein signal transduction
